microRNA set: mir-1249
Organism: Homo sapiens
Source: miEAA, miRBase Family precursor

microRNAs (1):
hsa-mir-1249
